Gene list: BIOCARTA_CCR3_PATHWAY
Species: Mus musculus
Database: MSigDB 2026.2.Mm, BioCarta pathways
Description: CCR3 signaling in Eosinophils. Eosinophils are a key class of leukocytes involved in inflammatory responses, including allergic reactions in skin and airway. The eosinophil response in inflammation is absent in mice lacking CCR3, indicating the key role of this G protein coupled receptor in inflammation and allergic responses. Eotaxin is a chemokine ligand for CCR3 that recruits eosinophils to the site of inflammation and activates them. Other chemokine ligands of CCR3 include eotaxin-2, MCP-3, MCP-4, and RANTES. Multiple signaling pathways activated by CCR3 participate in the inflammatory response of eosinophils. Eotaxin stimulates intracellular calcium release, production of reactive oxygen species, and changes in actin polymerization through a pertussis sensitive pathway. Rho and ROCK regulate actin stress fiber formation and are required for eosinophil chemotaxis. Rho is a G protein that activates ROCK, a protein kinase. Map kinase pathways are also involved in chemotaxis. Another key action of activated eosinophils is the release of reactive oxygen species, causing tissue damage during chronic inflammatory responses. Blocking eosinophil activation and the signaling pathways that lead to chemotaxis, degranulation and reactive oxygen release may alleviate inflammatory conditions and inflammation-associated tissue damage.

Members (18):
- Rock2 (Rho-associated coiled-coil containing protein kinase 2)
- Ppp1r12b (protein phosphatase 1, regulatory subunit 12B)
- Limk1 (LIM domain kinase 1)
- Plcb1 (phospholipase C, beta 1)
- Mapk3 (mitogen-activated protein kinase 3)
- Ccr3 (C-C motif chemokine receptor 3)
- Raf1 (Raf1 proto-oncogene, serine/threonine kinase)
- Mylpf (myosin light chain, phosphorylatable, fast skeletal muscle)
- Prkcb (protein kinase C, beta)
- Mapk1 (mitogen-activated protein kinase 1)
- Gnas (GNAS complex locus)
- Ccl11 (C-C motif chemokine ligand 11)
- Hras (Hras proto-oncogene, GTPase)
- Pik3c2g (phosphatidylinositol-4-phosphate 3-kinase catalytic subunit type 2 gamma)
- Map2k1 (mitogen-activated protein kinase kinase 1)
- Rhoa (ras homolog family member A)
- Prkca (protein kinase C, alpha)
- Gnaq (guanine nucleotide binding protein, alpha q polypeptide)
